GO term: butanol dehydrogenase (NAD+) activity
Species: Escherichia coli K-12
Database: Gene Ontology annotations
Description: Catalysis of the reaction: butan-1-ol + NAD+ = butanal + H+ + NADH.
Identifier: GO:1990362
Parent terms: is a alcohol dehydrogenase (NAD+) activity
Aspect: molecular function
Evidence codes: IEA electronic annotation

Genes annotated directly (2):
- yiaY (L-threonine dehydrogenase): enables, IEA
- yqhD (NADPH-dependent aldehyde reductase YqhD): enables, IEA
